Transcription factor: ZBTB46 (zinc finger and BTB domain containing 46)
Species: Homo sapiens
Database: ChEA3 tissue library, hematopoietic
Content: genes co-expressed with the factor in samples of this tissue

Co-expressed genes (300):
HPRT1P3, F11, RP11-358N4.5, RP11-529A4.9, RP1-85D24.4, RP11-47G4.1, RP11-646E18.3, CTA-85E5.7, RP11-983C2.1, RP11-529P9.1, CTD-3020H12.3, PGBD4P2, RP11-424I3.1, OR7E97P, UBTFL2, MKRN6P, OR4D6, IL25, RP3-407E4.3, RP11-164A6.1, RHBDL2, TRAV11, PHB2P1, IFNL4P1, SNURFL,
AC005176.3, AL050303.11, IFNL3, CKBP1, SLCO1B1, OR4A9P, FMO2, PPP1R26P2, KDELR3, RP11-69H7.4, AC016908.1, CLEC4GP1, SSU72L2, CTD-2144E22.11, SNX33P1, MTND1P30, RP11-339A11.1, OR4Q3, OR11H5P, MTATP6P17, OR7E22P, FAM166AP6, POU4F3, RP5-1136G13.1, OOEP,
RP11-510P12.1, CASP8, RIMS1, RP11-530I17.2, RP11-640M9.4, AC112229.6, RP11-91K8.4, RP1-69B13.2, MAS1LP2, SLC22A2, RP11-692E14.1, OR6Y1, RCC2P8, RP11-50I19.1, RP11-46D6.4, OR11H6, RP11-109E12.4, BMP6P1, H3P26, ACTN4P2, BNIP3P4, ZNF26, SPANXN5, RFX1, KRT18P11,
VN1R3, MTCO1P54, RP11-768G3.1, POU5F2, WFDC5, PEX11A, INHBC, GSTA5, FOXD4L4, AC130709.1, CDC14C, KRT32, GTF2H2B, USP12PX, TRIM49D2, RP11-68E19.1, AKAP4, IGFL3, IGBP1P4, RP11-713P14.1, AC002519.6, CTB-52I2.4, RP11-478B9.3, MOG, RGS8,
RAD9B, INTS6P1, RP4-725K1.1, CTF2P, CTBP2P7, RP11-578F21.3, AC006326.3, C1DP3, TRIM60, GRID2IP, CETN1, COMMD4, POLE2, NIFKP1, LARGE1, NEO1, AC010980.2, AL360294.1, CH507-210P18.3, MTND6P16, EIF3EP2, IFNL2, CCDC122, CTD-2619J13.1, GSTA2,
IHH, SYNPR, SDHCP4, FXYD6P2, GTSE1, OR11I1P, GTF2IP7, AC008265.2, GTF2A1L, RP11-440D17.2, DHRS7, KLHDC4, RP11-534P19.1, PATE4, RP11-707G14.8, IMMTP1, RP11-471B18.1, KNG1, PRDM5, TIAM1, H6PD, SPRED3, RP11-1223D19.5, SLC2A3P4, ADGRE1,
CCDC159, TEX38, RP11-529J17.1, DRD5P1, VN2R17P, CA15P1, TOPORSLP, TIGD1, ERICH5, RP11-730A19.5, RP11-166N6.3, SLC39A3, CTD-2114J12.1, MTND2P12, GPR137C, AC000095.9, RP11-597A11.4, BRCA2, DUX4L9, LSM3P5, OR7E24, MAEL, AC133644.3, HMGN1P17, FAM114A1,
RP11-1079K10.1, BRIP1, PABPC1P7, CFAP70, XRCC6P1, TRIM49, GPR37L1, DSG1, AC007383.6, MFSD6L, KLF2P1, KCNG3, CP, WHAMMP2, TSPAN18, CCL20, ZNF99, S1PR2, C6, C20orf204, TIMM8AP1, MLNR, ZNF37BP, OR52J1P, LHX9,
ABCC10, RP11-12A20.7, PPP1R13L, RP11-81M19.1, CSTPP1, OR7A11P, UBQLN4P1, ITGAE, RP11-529A4.10, COMMD10, CNN1, CD177P1, AP002962.1, AKAIN1, SLC36A3, TMEM236, PMS1, FADS2B, RP11-203M5.6, DENND6B, RASEF, SLC30A4, COPS7B, RP11-5G18.2, GPR88,
SMG1P3, FCRL5, EEF1A1P33, TM2D2, WDR7, CLN6, RP11-169L17.3, PSG3, RAB25, RCC2P6, ALG1L1P, GUCY2C, RP11-367H5.8, BCORL1, GPR33, CAPS, RP11-1348G14.1, OR52Y1P, PEX26, PDCD6IPP2, LRRTM4, RP4-700A9.1, GAPDHP51, ZNF480, CACTIN,
IL17RC, GP6, PSMD12P1, IFNL4, FBLL1, TMCC3, DISC1, FAN1, MYL12AP1, SSU72L6, MCRIP1, MICU2, RNF10, NCMAP, REEP2, IZUMO2, GAK, RP11-508N22.9, SRCIN1, CTD-2207L17.1, RP11-804M7.1, GLT8D2, CH17-64J14.4, RP11-558F24.2, ACTR3B,
DRD5P2, SMG1, LIPI, ACADL, FEM1AP4, TMOD3, BNIP3P24, GTPBP10, RP11-848P1.7, CBLC, PDZRN3, NT5C1B, GPX8, BNIP3P33, FBLIM1, RPL12P18, CTD-2213F21.1, ESPNL, ZNF426, ING5, EREG, IL23R, ARK2C, RP3-403A15.1, FOXP1
